Gene list: MP_ATRIOVENTRICULAR_CUSHION_HYPOPLASIA
Species: Mus musculus
Database: MSigDB 2026.2.Mm, Mammalian Phenotype Ontology
Description: decrease in the number of normal cells in normal arrangement in the atrioventricular cushion, typically resulting in decreased size
Exact source: MP:0030992

Members (6):
Chd7, Creld1, Ece1, Epha3, Shc1, Wnt4
